SELENBP1 (Homo sapiens): relations recorded in curated interaction databases

SELENBP1 interacts with ABAT (BioGRID) [PMID 35831314]; ADSL (BioGRID) [PMID 27684187]; AGR2 (BioGRID) [PMID 30575818]; AKTIP (BioGRID) [PMID 27512140]; ALDH4A1 (BioGRID) [PMID 35831314]; ANKH (BioGRID) [PMID 33961781]; ANXA1 (BioGRID) [PMID 35831314]; ANXA9 (BioGRID) [PMID 33961781]; AR (BioGRID) [PMID 1540595]; ARL11 (IntAct/BioGRID) [PMID 28514442]; ARNT (BioGRID) [PMID 33961781]; ASGR2 (BioGRID) [PMID 26186194]; ASS1 (BioGRID) [PMID 35831314]; ATF2 (BIND) [PMID 15546613]; B3GALNT1 (IntAct/BioGRID) [PMID 26186194, 28514442, 33961781]; BARD1 (BioGRID) [PMID 22990118]; BLOC1S5 (BioGRID) [PMID 33961781]; CAMKK1 (BioGRID) [PMID 33961781]; CAMKMT (IntAct/BioGRID) [PMID 28514442, 33961781]; CAPZA2 (BioGRID) [PMID 33961781]; CHD8 (BioGRID) [PMID 33961781]; CMBL (BioGRID) [PMID 35831314]; COA7 (BioGRID) [PMID 22939629]; CPLX3 (IntAct/BioGRID) [PMID 28514442]; CRYZ (BioGRID) [PMID 35831314].
SELENBP1 interacts with CSGALNACT1 (BioGRID) [PMID 33961781]; CXorf66 (BioGRID) [PMID 33961781]; CYRIB (BioGRID) [PMID 26344197]; DOLPP1 (IntAct/BioGRID) [PMID 26186194, 28514442, 33961781]; DPP7 (BioGRID) [PMID 22939629]; DRD3 (BioGRID) [PMID 33961781]; DTNBP1 (BioGRID) [PMID 33961781]; DUT (BioGRID) [PMID 26344197]; DXO (BioGRID) [PMID 33961781]; E2F1 (BIND) [PMID 11799066, 11799067, 15706352, 15731768]; E2F2 (BIND) [PMID 15706352]; E2F3 (BIND) [PMID 15706352]; E2F4 (BIND) [PMID 11799066, 11799067, 15525513, 15706352, 15782160, 15861133]; EED (IntAct/BioGRID) [PMID 21900206, 24457600]; EGR2 (BIND) [PMID 11909874]; EGR3 (BIND) [PMID 11909874]; ELL3 (BioGRID) [PMID 33961781]; ELMOD1 (BioGRID) [PMID 26186194]; ESR2 (BioGRID) [PMID 29509190]; F11R (BioGRID) [PMID 33961781]; FAHD2A (BioGRID) [PMID 35831314]; FBLN7 (BioGRID) [PMID 33961781]; FBXL4 (IntAct/BioGRID) [PMID 28514442, 33961781]; FBXO7 (BioGRID) [PMID 33961781]; FKBP1A (BioGRID) [PMID 35831314].
SELENBP1 interacts with FLYWCH2 (IntAct/BioGRID) [PMID 28514442, 33961781]; FNTB (BioGRID) [PMID 33961781]; FOS (BioGRID) [PMID 33961781]; FOXM1 (BIND) [PMID 15654331]; FOXN3 (BioGRID) [PMID 33961781]; FOXP2 (IntAct/BioGRID) [PMID 28514442, 33961781]; FSTL1 (BioGRID) [PMID 33961781]; GATD3 (BioGRID) [PMID 33961781]; GDF5 (IntAct/BioGRID) [PMID 28514442, 33961781]; GORASP2 (IntAct/BioGRID) [PMID 21900206]; GPBP1 (IntAct/BioGRID) [PMID 28514442, 33961781]; GPI (BioGRID) [PMID 35831314]; GPX1 (BioGRID) [PMID 20530237]; HEATR1 (IntAct/BioGRID) [PMID 28514442, 33961781]; HOOK1 (IntAct/BioGRID) [PMID 28514442, 33961781]; HOXA9 (BioGRID) [PMID 33961781]; HS1BP3 (BioGRID) [PMID 33961781]; IL31RA (IntAct/BioGRID) [PMID 28514442, 33961781]; JARID2 (BIND) [PMID 15542826]; JUN (BIND) [PMID 15546613]; KDELR2 (BioGRID) [PMID 33961781]; KDM5A (BIND) [PMID 15949438]; KIF3A (IntAct/BioGRID) [PMID 28514442, 33961781]; KMT2B (BioGRID) [PMID 33961781]; LACC1 (IntAct/BioGRID) [PMID 26186194, 27478939, 28514442, 33961781].
SELENBP1 interacts with LRCH1 (BioGRID) [PMID 33961781]; LRIF1 (BioGRID/HPRD) [PMID 16169070]; LYPLAL1 (BioGRID) [PMID 35831314]; MAS1 (IntAct/BioGRID) [PMID 28514442, 33961781]; MBD1 (BIND) [PMID 14633992]; MECP2 (BIND) [PMID 14633992]; MED31 (IntAct/BioGRID/HPRD) [PMID 16169070, 21900206]; MED6 (BIND) [PMID 15808511]; MEMO1 (BioGRID) [PMID 26344197]; MLH1 (IntAct/BioGRID) [PMID 20706999]; MMACHC (IntAct/BioGRID) [PMID 28514442, 33961781]; MSRA (IntAct/BioGRID) [PMID 32296183]; MT1X (BioGRID) [PMID 35831314]; MTERF3 (BioGRID) [PMID 33961781]; NAA50 (BioGRID) [PMID 33961781]; NIT2 (BioGRID) [PMID 35831314]; NLRP7 (BioGRID) [PMID 33838681]; NPM1 (BioGRID) [PMID 30532072]; NPSR1 (BioGRID) [PMID 33961781]; NSMAF (IntAct/BioGRID) [PMID 28514442, 33961781]; NSMCE1 (BioGRID) [PMID 33961781]; OAZ3 (IntAct/BioGRID) [PMID 28514442, 33961781]; OFCC1 (IntAct/BioGRID) [PMID 28514442, 33961781]; OGFRL1 (BioGRID) [PMID 33961781]; ORMDL3 (BioGRID) [PMID 33961781].
SELENBP1 interacts with OTULIN (BioGRID) [PMID 26186194]; PARP1 (BIND) [PMID 15808511]; PEMT (BioGRID) [PMID 33961781]; PFN2 (BioGRID) [PMID 33961781]; PIR (BioGRID) [PMID 35831314]; PLAUR (BioGRID) [PMID 22939629]; PLD5 (BioGRID) [PMID 33961781]; PLEKHA4 (BioGRID) [PMID 31091453]; PML (BioGRID) [PMID 30532072]; PMM2 (BioGRID) [PMID 35831314]; POLDIP2 (IntAct/BioGRID/HPRD) [PMID 16169070]; POLR2A (BIND) [PMID 15899964]; POLR2J (BioGRID) [PMID 33961781]; PRKN (BioGRID) [PMID 35256949, 35509820]; PTGR1 (BioGRID) [PMID 35831314]; PTPRM (BioGRID) [PMID 33961781]; RAB11B (IntAct/BioGRID) [PMID 26186194, 28514442]; RAB11FIP4 (IntAct/BioGRID) [PMID 28514442, 33961781]; RAB39B (BioGRID) [PMID 33961781]; RAB9B (BioGRID) [PMID 33961781]; RARA (BioGRID) [PMID 30532072]; RASGRP4 (IntAct/BioGRID) [PMID 28514442]; RB1 (BIND) [PMID 15949438]; RBL2 (BIND) [PMID 15525513, 15861133]; RDH13 (BioGRID) [PMID 33961781].
SELENBP1 interacts with RGR (BioGRID) [PMID 33961781]; RHOBTB1 (BIND) [PMID 15949438]; RIF1 (IntAct) [PMID 16169070]; RPA1 (IntAct/BioGRID/HPRD) [PMID 16169070]; RYK (BioGRID) [PMID 33961781]; S100A4 (BioGRID) [PMID 22939629]; SAMHD1 (BioGRID) [PMID 33961781]; SATB2 (BioGRID) [PMID 33961781]; SCAF4 (BioGRID) [PMID 22939629]; SCG5 (BioGRID) [PMID 33961781]; SEC14L2 (BioGRID) [PMID 35831314]; SETDB2 (IntAct/BioGRID) [PMID 28514442, 33961781]; SGO2 (IntAct/BioGRID) [PMID 26186194, 28514442, 33961781]; SINHCAF (IntAct/BioGRID) [PMID 28514442]; SLAMF6 (BioGRID) [PMID 33961781]; SMARCA4 (BIND) [PMID 15780937]; SMARCD1 (IntAct/BioGRID) [PMID 26186194, 28514442]; SPTLC3 (BioGRID) [PMID 33961781]; SRFBP1 (BioGRID) [PMID 33961781]; SRSF10 (BioGRID) [PMID 33961781]; SS18L2 (BioGRID) [PMID 33961781]; ST6GALNAC3 (BioGRID) [PMID 26186194]; SUCLG1 (BioGRID) [PMID 22939629]; SUMO2 (BioGRID) [PMID 22939629]; SYT16 (IntAct/BioGRID) [PMID 28514442].
SELENBP1 interacts with TAF1 (BIND) [PMID 15899964, 15988478]; TBC1D14 (IntAct/BioGRID) [PMID 28514442, 33961781]; TFG (IntAct/BioGRID) [PMID 26186194, 28514442]; THAP12 (IntAct) [PMID 32296183]; THRA (BIND) [PMID 15808511]; TMED9 (BioGRID) [PMID 22939629]; TMEM35B (BioGRID) [PMID 33961781]; TMTC4 (BioGRID) [PMID 33961781]; TNFSF13 (BioGRID) [PMID 33961781]; TPP2 (BioGRID) [PMID 33961781]; TRA2A (IntAct/BioGRID) [PMID 21900206]; TRIM67 (BioGRID) [PMID 36215168]; TRIP13 (IntAct/BioGRID/HPRD) [PMID 16189514, 29892012, 31515488, 32296183]; TRMT5 (BioGRID) [PMID 33961781]; TRNT1 (BioGRID) [PMID 33961781]; UBE2D2 (BioGRID) [PMID 33961781]; UQCRFS1 (BioGRID) [PMID 22939629]; UQCRFS1P1 (BioGRID) [PMID 22939629]; USP15 (IntAct/BioGRID) [PMID 19615732]; USP33 (IntAct/BioGRID) [PMID 19118533]; VIPR2 (BioGRID) [PMID 33961781]; VMA21 (BioGRID) [PMID 22939629]; WDHD1 (BioGRID) [PMID 22939629]; ZBTB33 (BIND) [PMID 15543138]; ZNF24 (BioGRID) [PMID 33961781].
SELENBP1 interacts with ZNF597 (BioGRID) [PMID 33961781].
SELENBP1 is in a complex with GPX1 (CORUM) [PMID 20530237].